# branched-chain amino acid metabolic process

Organism: Canis lupus familiaris
Source: Gene Ontology annotations
Aspect: biological process
Evidence codes: IEA electronic annotation

The chemical reactions and pathways involving amino acids containing a branched carbon skeleton, comprising isoleucine, leucine and valine.

Genes annotated directly (2):
- BCAT1 (branched chain amino acid transaminase 1): involved in, IEA
- BCAT2 (branched chain amino acid transaminase 2): involved in, IEA

Further genes annotated to more specific terms (19):
A0A8I3MR17 A0A8I3RWV7 ACADSB ACAT1 ALDH6A1 AUH BCKDHA DBT DLD HACL2 HIBADH HIBCH HMGCL HMGCLL1 HSD17B10 IVD MCCC2 PPM1K SLC25A44

Identifier: GO:0009081
Synonyms: branched chain family amino acid metabolism
Parent terms: is a amino acid metabolic process; is a carboxylic acid metabolic process
Child terms with annotated genes: L-leucine metabolic process (8); branched-chain amino acid biosynthetic process (3); branched-chain amino acid catabolic process (19)
